Organism: Canis lupus familiaris
Source: Gene Ontology annotations
Aspect: biological process
Evidence codes: IBA biological aspect of ancestor; IEA electronic annotation

Genes annotated directly (1):
- LIF (LIF interleukin 6 family cytokine): involved in, IBA; IEA

Genes annotated directly: involved in, IEA (4):
JAK1, JAK2, LIFR, STAT3

GO term: leukemia inhibitory factor signaling pathway
The series of molecular signals initiated by the binding of a leukemia inhibitory factor to its receptor on the surface of a target cell, and ending with the regulation of a downstream cellular process, e.g. transcription.
Identifier: GO:0048861
Synonyms: leukemia inhibitory factor signalling pathway
Parent terms: is a enzyme-linked receptor protein signaling pathway
